CLDND1
Homo sapiens, miEAA, miRTarBase mature

microRNAs (34):
- hsa-miR-377-5p
- hsa-miR-6830-5p
- hsa-miR-92a-3p
- hsa-miR-141-3p
- hsa-miR-4528
- hsa-miR-641
- hsa-miR-200a-3p
- hsa-miR-548an
- hsa-miR-6515-5p
- hsa-miR-655-5p
- hsa-miR-1249-5p
- hsa-miR-4267
- hsa-miR-548u
- hsa-miR-4670-3p
- hsa-miR-651-3p
- hsa-miR-6086
- hsa-miR-5579-5p
- hsa-miR-3617-5p
- hsa-miR-516b-5p
- hsa-miR-7161-5p
- hsa-miR-556-3p
- hsa-miR-6797-5p
- hsa-miR-124-3p
- hsa-miR-6809-5p
- hsa-miR-1178-5p
- hsa-miR-4742-3p
- hsa-miR-5582-5p
- hsa-miR-1279
- hsa-miR-335-3p
- hsa-miR-584-5p
- hsa-miR-140-3p
- hsa-miR-4423-3p
- hsa-miR-518c-5p
- hsa-miR-154-5p
